# tooth and nail syndrome

Organism: Mus musculus
Source: Alliance of Genome Resources disease annotations
Evidence codes: IEA electronic annotation

A syndrome that affects the teeth, nails, hair, and/or skin. It is characterized by absence (hypodontia) and/or malformation of certain primary (deciduous) and secondary (permanent) teeth occurring in association with improper development of the nails, particularly the toenails.

Associated genes (1):
- Msx1 (msh homeobox 1): implicated via orthology, IEA based on MSX1 (Hsa)

Identifier: DOID:6678
Synonyms: dysplasia of nails with hypodontia; ECTD3; ECTODERMAL DYSPLASIA 3, TOOTH/NAIL TYPE; ECTODERMAL DYSPLASIA 3, WITKOP TYPE; hypoplastic enamel-onycholysis-hypohidrosis syndrome; nail dysplasia with hypodontia
Parent terms: is a anodontia; is a syndrome; is a Malformed Nails
